mIMCD-3
Mus musculus, Enrichr library Mouse Gene Atlas

Set type: genes expressed above or below average in a tissue or tissue sample
Resource: http://biogps.org/downloads/

Genes (300):
1500005C15Rik, 2010300F17Rik, 2610201A13Rik, 2810410D24RIK, 4921520E09Rik, 4930539J05Rik, 4933413C19Rik, 4933426I03Rik, 9130007G19Rik, AA414993, Abcc4, Acp1, Adam15, Adamts5, Adamts1, Adgrg1, Agrn, AI506816, Aif1l, Ajuba, Alkbh2, Alyref, Ankrd1, Anxa3, Arhgap29, Arl6ip4,
Atad2, Atg9b, Atpsckmt, AU042950, B130021B11Rik, Bag2, Banf1, BC021891, BC023969, Bcar1, Bcl2l1, Bcl7a, Bicc1, Bok, Cacul1, Card10, Cbx3, Ccdc137, Ccdc14, Ccdc86, Ccn1, Ccnjl, Cd2ap, Cdc7, Cdh6,
Cgn, Chrnb1, Cks1b, Clcc1, Clcf1, Cldn12, Cldn4, Clmn, Commd2, Cops3, Csnk2a1, Cxadr, Cyp4f18, D13Ertd297e, D17892, D430020J02Rik, D7Ertd1e, Dancr, Dbf4, Dcdc2a, Dclre1a, Ddx52, Dhrs13, Dsg2, Dusp14,
Dusp18, Efna4, Eif2s1, Eif4g1, Eny2, Epb41l5, Epha2, Eprn, Eri2, Ess2, Exosc1, Exosc2, Exosc4, F2rl1, Fads2, Fanca, Foxc1, Foxo1, Fra10ac1, Fst, FUT10, Fzd6, Gcn1, Gen1, Get4,
Gfod2, Gjb4, Glis3, Gm8096, Gpaa1, Gpr39, Gprc5c, Grhl2, Gtf3c1, Gtpbp10, Gtpbp6, Hbegf, Helq, Hgh1, Hif1an, Hoxa1, Hoxa9, Hoxb2, Hoxb3, Hoxb4, Hoxb9, Ift56, Ighmbp2, Igsf5, Il24,
Ints1, Ints2, Ints5, Intu, Iqgap3, Itfg2, Itga3, Itgb2l, Jag1, Jmjd4, Jrk, Kansl1, Kcnk1, Kif20b, Kif24, Kirrel1, Klrg2, Kmt5b, Krt7, Krtap1-5, Krtap6-5, Lad1, Lama5, Lamc2, Lcor,
LHFP, Lin9, Lmln, LOC100502979, Loxl4, Lpar2, Lrfn4, Ltk, Macc1, Map3k20, Med1, Med31, Mela, Met, Metap1, Mex3a, Mpzl2, Mrpl11, Mrpl13, Mrpl21, Mrpl22, Mrpl38, Mrpl40, Mrpl49, Mrtfb,
Mtdh, Mtf2, Mthfsd, Mtrfr, Naa15, Naa40, Ndst1, Nfat5, Nkx1-2, Nme1, Noc3l, Npnt, Nsd2, Nuak2, Nup155, Nup62, Odf2l, Pax8, Pcsk9, Pfdn1, Pgam5, Phgdh, Phip, Pigm, Pign,
Pip5k1a, Plcd3, Plekhg3, Plekhh2, Pmf1, Pola2, Pole, Polr2g, Polr2j, Polr2k, Ppp2cb, Prkci, Prkrip1, Proser2, Ptgfrn, Ptpn13, Ptpn14, Ptprk, Pus1, Pygo2, Qtrt2, Rab3ip, Rabl3, Ranbp1, Rbm19,
Rbm8a, Rce1, Reep3, Rpp30, Rprd2, Rps20, Sac3d1, Sap30bp, Sart3, Scx, Sec22a, Sema3e, Sema5a, Septin14, Sfswap, Sh3rf1, Sh3tc2, Shroom3, Sim2, Slc29a2, Slc4a11, Slc75a1, Smad3, Smg5, Snhg1,
Sox11, Spns2, Spring1, Spry1, Srrm4, Steap1, Steap2, Sugp1, Tacc3, Tacstd2, Tars2, Tcf24, Tcstv1a, Tdg, Tedc1, Tmem138, Tmpo, Tnfrsf12a, Tom1l1, Top1mt, Trmt10a, Trmt13, Trmt2a, Trmt6, Txnl1,
Tyms-ps, Ubap2l, Ube2k, Umps, Usp43, Vangl1, Vps72, Wdr55, Wdr77, Wfdc2, Wnt7b, Wrap53, Wwc2, Xrcc3, Ythdf3, Zdhhc16, Zfp11, Zfp618, Zfp664, Zfp7, Zkscan1, Znrd2, Zscan21, Zwint
